Organism: Homo sapiens
Source: Harmonizome dataset DisGeNET Gene-Disease Associations
Set type: disease
Association: gene-disease associations curated from genetic association studies
Measurement: genetic association by data aggregation from genome-wide association and other genetic association studies

Genes (8):
- C5AR1 (complement C5a receptor 1)
- CD14 (CD14 molecule)
- CFH (complement factor H)
- CXCL8 (C-X-C motif chemokine ligand 8)
- IL10 (interleukin 10)
- IL6 (interleukin 6)
- MBL2 (mannose binding lectin 2)
- TLR4 (toll like receptor 4)

Gene list: Invasive Meningococcal Disease
Link: https://www.disgenet.org/browser/0/1/0/C3873491
